# GNA11

Organism: Homo sapiens
Source: Harmonizome dataset Pathway Commons Protein-Protein Interactions
Set type: interacting protein
Association: protein-protein associations from low-throughput or high-throughput protein-protein interaction data
Measurement: association by data aggregation

guanine nucleotide binding protein (G protein), alpha 11 (Gq class). The protein encoded by this gene belongs to the family of guanine nucleotide-binding proteins (G proteins), which function as modulators or transducers in various transmembrane signaling systems. G proteins are composed of 3 units: alpha, beta and gamma. This gene encodes one of the alpha subunits (subunit alpha-11). Mutations in this gene have been associated with hypocalciuric hypercalcemia type II (HHC2) and hypocalcemia dominant 2 (HYPOC2). Patients with HHC2 and HYPOC2 exhibit decreased or increased sensitivity, respectively, to changes in extracellular calcium concentrations. [provided by RefSeq, Dec 2013] (NCBI Entrez Gene Database, 2767)

Genes (844):
ABCC1, ABI1, ABR, ACAP2, ACOT11, ACSF2, ACTN4, ADAM10, ADCY8, ADRA1B, ADRB2, ADRM1, AGK, AHNAK, AIDA, AKT1S1, ANAPC7, ANKFY1, ANKRD11, ANXA1, ANXA11, ANXA2, ANXA3, ANXA4, ANXA5,
ANXA6, ANXA7, ANXA9, AP1B1, AP1G1, AP1M2, AP1S1, AP2A1, AP2A2, AP2B1, AP2M1, AP3B1, AP3D1, AP3M1, AP3S1, APOA2, APPL2, ARAF, ARAP1, ARAP3, ARCN1, ARF1, ARF4, ARF6, ARFGEF1,
ARFGEF2, ARFRP1, ARHGAP1, ARHGAP17, ARHGAP18, ARHGAP35, ARHGAP8, ARHGEF1, ARHGEF10L, ARHGEF2, ARHGEF26, ARL1, ARL15, ARL2, ARL5A, ARL6IP1, ARL8A, ARL8B, ARR3, ARRB2, ASAH1, ASPSCR1, ATAD3A, ATG3, ATG5,
ATG7, ATM, ATP2A2, ATP2A3, ATP6V0C, ATP6V0D1, ATP6V1A, ATP6V1B2, ATP6V1C1, ATP6V1C2, ATP6V1D, ATP6V1E1, ATP6V1G1, ATP6V1H, ATR, BAIAP2, BAZ1A, BAZ1B, BCAP29, BCAP31, BCCIP, BDKRB2, BET1, BIN1, BLOC1S1,
BLOC1S2, BLOC1S4, BLOC1S5, BLOC1S6, BNIP1, CAB39, CACYBP, CADPS2, CALM1, CALR, CANX, CAPNS1, CASK, CCDC50, CCND1, CD59, CDC23, CDC42, CDC42BPB, CDC42BPG, CDC42SE2, CDC5L, CDH1, CDIPT, CDK1,
CDK11A, CDK4, CDK5, CENPV, CEP170, CFL1, CFTR, CHD3, CHD4, CHEK1, CHMP1A, CHMP1B, CHMP2A, CHMP5, CHMP6, CHP1, CHRM2, CHRM3, CIB1, CISD2, CKAP5, CLASP2, CLCA1, CLCN7, CLINT1,
CLN5, CLPB, CLTA, CLTC, CLTCL1, CNN2, CNPY3, COG3, COG4, COG5, COMMD3, COPB1, COPB2, COPE, COPG1, COPZ1, CPLX1, CPNE1, CPNE3, CSNK1A1, CSNK1D, CSNK2A2, CTNNB1, CTNND1, CTSA,
CUX1, DAB2, DCTN2, DCTN3, DGKK, DGKQ, DIAPH1, DIDO1, DNM1L, DNM2, DNMBP, DOCK1, DOCK5, DOCK6, DOP1B, DST, DTNBP1, DUSP3, DYNC1H1, DYNC1I2, DYNC1LI1, DYNC1LI2, DYNLL1, DYNLRB1, ECSIT,
EDN1, EDN2, EDNRA, EDNRB, EGFR, EHD1, EHD4, EIF2B1, EIF2B2, EIF2B3, EIF2B4, EIF2B5, EIF2D, ELAVL1, ELMO3, ELOB, EPB41L2, EPB41L5, EPCAM, EPHA2, EPHB2, EPS8, EPS8L2, EPS8L3, ERBB3,
ERBIN, ERGIC1, ERGIC2, ERGIC3, ERLIN1, ERLIN2, ESR1, ESR2, EXO1, EXOC1, EXOC2, EXOC3, EXOC4, EXOC5, EXOC6, EXOC7, EXOC8, EXPH5, F2R, F2RL3, FERMT1, FFAR1, FGD3, FGD4, FIG4,
FLII, FLNB, FLOT1, FLOT2, FNBP1L, FRMPD3, FZD1, FZD10, FZD2, FZD3, FZD4, FZD5, FZD6, FZD7, FZD8, FZD9, GAA, GADD45GIP1, GALC, GAPVD1, GBA1, GBF1, GDI2, GIGYF2, GLYR1,
GM2A, GNA12, GNA13, GNAI1, GNAI2, GNAI3, GNAO1, GNAQ, GNAS, GNB1, GOLGA7, GOLIM4, GOLPH3, GOLPH3L, GOLT1B, GOPC, GOSR1, GOSR2, GPRC5A, GRB2, GRIPAP1, GRK2, GRK3, GRK4, GRK5,
GRK6, GRK7, GRN, GRTP1, GSK3B, GTPBP1, HAUS1, HAUS3, HAX1, HCFC1, HCLS1, HGS, HIP1, HIP1R, HLA-B, HLA-C, HOOK1, HOOK2, HSPA1B, HSPA7, HSPA9, HSPB1, HTR2A, HTR2B, HTT,
IL1RAPL1, ILK, ILKAP, IPCEF1, IQGAP1, IQGAP2, IQGAP3, IRF9, IST1, ITPK1, ITPR1, ITPR2, ITPR3, JAK1, KDR, KHDRBS1, KIF11, KIF1A, KIF20B, KIF2A, KIF4A, KIF5B, KIFC1, KLC1, KLC2,
KLC4, KNTC1, KPNB1, LAMP1, LAMP2, LAMTOR3, LANCL1, LEMD3, LGALS4, LGMN, LGR5, LIMA1, LIN7C, LMO7, LPAR2, LPAR3, LRBA, LRCH4, LRP10, LRP5, LRP6, LRRFIP2, LSG1, LYN, MAD2L1,
MAP1S, MAP2K2, MAP2K3, MAP2K4, MAPK1, MAPK13, MAPK14, MAPK3, MAPK7, MAPK8, MAPK8IP3, MAPKAPK2, MAPKAPK3, MAPRE1, MARK2, MCM2, MOB1B, MON2, MOSPD2, MS4A5, MTNR1A, MTOR, MUC13, MUC2, MVB12A,
MVP, MYH9, MYO6, MYO7B, MYOF, NAAA, NAGLU, NAPA, NAPG, NCAPG, NCSTN, NEDD1, NEK6, NEK9, NEU1, NF1, NF2, NHERF1, NIBAN2, NKIRAS2, NRAS, NRBP1, NSF, NSMCE3, NUDC,
NUP50, OSBP, OSBPL10, OSBPL11, OSBPL3, OSBPL8, OXSR1, PACSIN2, PCMT1, PCTP, PCYOX1, PDCD4, PDCD6, PDCD6IP, PDS5A, PDS5B, PDZD8, PGAM5, PHB1, PHB2, PHLDA2, PHLDA3, PICK1, PIK3C2B, PIK3R1,
PIK3R4, PIN1, PITPNA, PITPNB, PITPNM1, PKN2, PLA2G4A, PLA2G4B, PLCB1, PLCB2, PLCB3, PLCB4, PLCD1, PLCD4, PLCE1, PLCG1, PLCG2, PLCZ1, PLD2, PLEC, PLEK2, PLEKHA1, PLEKHA2, PLEKHA5, PLEKHA6,
PLEKHA7, PLEKHF2, PLEKHG3, PLEKHH1, PLIN3, PLS1, PMF1, PPM1A, PPM1B, PPP1CA, PPP1CB, PPP1R7, PPP1R9B, PPP2CA, PPP2R1B, PPP2R2A, PPP4R3A, PPP5C, PPT1, PRAF2, PRKAA1, PRKAB1, PRKACA, PRKAG1, PRKAR2A,
PRKCD, PRKDC, PSAP, PSEN1, PTGIR, PTK2, PTK2B, PTP4A1, PTPN1, PTPN6, PTPN9, RAB10, RAB11B, RAB13, RAB14, RAB17, RAB18, RAB19, RAB1A, RAB1B, RAB20, RAB21, RAB23, RAB25, RAB2A,
RAB33B, RAB35, RAB3GAP1, RAB3GAP2, RAB43, RAB5A, RAB5B, RAB5C, RAB6A, RAB7A, RAB8A, RAB9A, RABAC1, RABEP1, RABL2A, RABL3, RABL6, RAC1, RACGAP1, RACK1, RALA, RALB, RAN, RANBP1, RANBP17,
RANGAP1, RAP1A, RAP1GDS1, RAP2B, RAPGEF4, RASL11A, RB1, RBX1, REPS1, RGS1, RGS10, RGS11, RGS12, RGS13, RGS14, RGS16, RGS17, RGS18, RGS19, RGS2, RGS21, RGS3, RGS4, RGS5, RGS6,
RGS7, RGS8, RGS9, RHEB, RHOA, RHOF, RHOG, RHOT1, RHOT2, RIC8A, RIF1, RIMS1, RIN1, RINT1, RMND1, ROCK1, RPS6KA1, RPS6KA3, RPS6KA4, RPS6KA5, RRAS, RRAS2, RSF1, RSU1, RTN3,
RUFY1, RYK, SACM1L, SAR1A, SCAMP1, SCAMP2, SCAMP3, SCAMP4, SCARB2, SCFD1, SCFD2, SCP2, SCYL1, SDF4, SEC22B, SEC23A, SEC31A, SEC61A1, SEC61B, SEC61G, SEL1L, SELENBP1, SEPTIN10, SEPTIN11, SEPTIN14,
SEPTIN2, SEPTIN7, SEPTIN8, SEPTIN9, SFT2D2, SFT2D3, SGK3, SH2D3A, SH3BGRL2, SH3BP1, SH3GL2, SH3GLB1, SH3GLB2, SHB, SHD, SIGMAR1, SKP1, SLC25A33, SLC30A9, SMAD2, SMAD4, SMC1A, SMC2, SMC3, SMC4,
SNAP23, SNAP25, SNAP29, SNAPIN, SNF8, SNHG32, SNPH, SNTB2, SNX1, SNX12, SNX13, SNX14, SNX15, SNX17, SNX2, SNX27, SNX3, SNX4, SNX5, SNX6, SNX7, SNX8, SNX9, SORL1, SPC25,
SPECC1L, SPTBN1, SQOR, STAG1, STAM, STAMBPL1, STARD10, STARD5, STARD7, STAT1, STAT3, STAT5A, STAT5B, STAT6, STEAP3, STK38, STK39, STOML2, STX10, STX12, STX16, STX17, STX18, STX3, STX4,
STX5, STX6, STX7, STXBP2, STXBP3, SVIL, SWAP70, SYK, SYNE2, SYNJ2BP, TAGLN2, TAOK1, TAOK3, TAP1, TAP2, TBC1D1, TBC1D10B, TBC1D15, TBC1D17, TBC1D4, TBC1D9B, TBXA2R, TEC, TELO2, TFRC,
TGFBRAP1, TIAM1, TJP1, TJP2, TJP3, TLN1, TLN2, TM9SF1, TMED1, TMED10, TMOD3, TNFAIP8, TNK1, TOM1, TP53BP2, TPM3, TPX2, TRAPPC3, TRAPPC4, TRAPPC5, TRIM24, TRIM28, TRPC3, TRPC6, TRRAP,
TSC1, TSG101, TSHR, TTC19, TTI1, TUBGCP2, TXLNA, TXLNG, UBC, UCHL3, UHRF1, ULK3, UNC93B1, URGCP, USE1, USH1C, USO1, USP8, USP9X, VAC14, VAMP1, VAMP2, VAMP3, VAMP7, VAMP8,
VAPA, VAPB, VASP, VAV2, VIPAS39, VPS11, VPS16, VPS18, VPS25, VPS26A, VPS28, VPS29, VPS33A, VPS33B, VPS35, VPS36, VPS37B, VPS39, VPS45, VPS4A, VPS4B, VPS51, VPS52, VRK1, VTA1,
VTI1A, VTI1B, WASF2, WASH2P, WASHC2A, WASHC4, WASHC5, WASL, WDFY1, WDFY3, WFS1, WLS, WNT1, WNT10A, WNT10B, WNT11, WNT16, WNT2, WNT2B, WNT3, WNT3A, WNT4, WNT5A, WNT5B, WNT6,
WNT7A, WNT7B, WNT8A, WNT8B, WNT9A, WNT9B, WSB1, XPNPEP3, XPO1, XPO4, XPO7, XPOT, YIF1A, YKT6, ZFPL1, ZFYVE1, ZW10, ZWILCH, ZWINT

Link: http://www.ncbi.nlm.nih.gov/gene/2767
